positive regulation of MAPK cascade
Dictyostelium discoideum, Gene Ontology annotations

Any process that activates or increases the frequency, rate or extent of signal transduction mediated by the MAPK cascade.

Identifier: GO:0043410
Synonyms: positive regulation of MAP kinase cascade; positive regulation of MAP kinase kinase kinase cascade; positive regulation of MAPKKK cascade; positive regulation of mitogen activated protein kinase kinase kinase cascade; positive regulation of mitogen-activated protein kinase cascade; positive regulation of mitogen-activated protein kinase kinase kinase cascade
Parent terms: is a regulation of MAPK cascade; is a positive regulation of intracellular signal transduction
Regulates: positively regulates MAPK cascade
Aspect: biological process
Evidence codes: IBA biological aspect of ancestor; ISS sequence or structural similarity

Genes annotated directly (2):
- DDB_G0274833 (hypothetical protein): involved in, ISS
- DDB_G0292160 (hypothetical protein): involved in, IBA
